Organism: Arabidopsis thaliana
Source: Gene Ontology annotations
Aspect: biological process
Evidence codes: IMP mutant phenotype

Genes annotated directly (1):
- ECT10 (evolutionarily conserved C-terminal region 10): acts upstream of or within, IMP PMID:41352334

GO term: regulation of mRNA stability involved in response to stress
Any process that modulates the propensity of mRNA molecules to degradation that is part of a change in state or activity of a cell as a result of an exogenous disturbance.
Identifier: GO:0010610
Parent terms: is a regulation of mRNA stability; part of cellular response to stress
